Set: FCGR3B
Species: Homo sapiens
Database: Enrichr library BioPlex 2017
Set type: proteins that physically interact with the named protein or belong to its complex
Resource: http://bioplex.hms.harvard.edu/

Genes (14):
ATP12A, CD109, CILK1, COX16, ITGAV, KLHL20, LOC100510688, LRRC8C, LRRC8E, NPTX1, NR2F2, NRP2, TUBB3, TUBB8
